Set: Human Anaplasmosis Due To Anaplasma Phagocytophilum
Species: Homo sapiens
Database: Harmonizome dataset DisGeNET Gene-Disease Associations
Link: https://www.disgenet.org/browser/0/1/0/C0483368
Set type: disease
Association: gene-disease associations curated from genetic association studies
Measurement: genetic association by data aggregation from genome-wide association and other genetic association studies

Genes (28):
IL2, CXCL8, CILK1, DECR1, IL1B, NOS2, TNF, ZC3HAV1, ANKH, HSPD1, GTF2H2, LMLN, IFNG, ANK1, WDR77, IL4, MSMB, IL10, FSCN2, IL6, IFI44, CRP, TF, MAP3K20, RGR,
MST1, TMPRSS13, CYBB
